Organism: Homo sapiens
Source: miEAA, miRBase Seed family mature

microRNAs (1):
- hsa-miR-4687-3p

microRNA set: GGCUGUU
